GPI anchored protein biosynthesis
Mus musculus, Gene Ontology annotations

Any process leading to the post-translational modification of a protein with a GPI anchor to achieve full functional capacity of the protein.

Identifier: GO:0180046
Parent terms: is a protein maturation
Child terms with annotated genes: GPI anchor biosynthetic process (33); attachment of GPI anchor to protein (5); GPI anchor remodelling (4)
Aspect: biological process
Evidence codes: IBA biological aspect of ancestor; IEA electronic annotation; ISO sequence orthology; ISS sequence or structural similarity

Genes annotated directly (7):
- Gpaa1 (GPI anchor attachment protein 1): involved in, ISS; IEA; ISO
- Mppe1 (metallophosphoesterase 1): involved in, IEA
- Pgap3 (post-GPI attachment to proteins 3): involved in, IBA; IEA
- Pigk (phosphatidylinositol glycan anchor biosynthesis, class K): involved in, IEA; ISO
- Pigs (phosphatidylinositol glycan anchor biosynthesis, class S): involved in, IEA; ISO
- Pigt (phosphatidylinositol glycan anchor biosynthesis, class T): involved in, ISS; IEA; ISO
- Pigu (phosphatidylinositol glycan anchor biosynthesis, class U): involved in, ISO

Further genes annotated to more specific terms (26):
Pigyl, Pgap2, Pgap4, Pigw, Pigl, Pigp, Pigc, Pigm, Pigv, Pigh, Arv1, Pigo, Pigg, Pigf, Slc30a5, Pgap1, Pyurf, Piga, Dpm1, Pigx, Pign, Dpm2, Cwh43, Pigq, Pigb,
Pigz
